Organism: Homo sapiens
Source: Probes & Drugs

Targets (4):
- MAPT (microtubule associated protein tau): biochemical pActivity 4.85
- RORC (RAR related orphan receptor C): biochemical pActivity 4.5
- FTL (ferritin light chain): biochemical pActivity 4.75
- ALDH1A1 (aldehyde dehydrogenase 1 family member A1): biochemical pActivity 4.6

Compound: WAY-332183
